Organism: Homo sapiens
Source: Enrichr library Rummagene transcription factors
Set type: gene sets mined from supplementary tables of open-access papers
Resource: https://rummagene.com/

Genes (150):
ACER3 ADAM28 AGPAT3 AIM2 ANO6 APOL1 APOL2 ARSB ASAP2 ASPHD2 ATP6V0C BAIAP2 BANK1 BHLHE41 BLK C1QTNF6 CA11 CALD1 CARM1 CASP1 CCR6 CCRL2 CD19 CD22 CD274
CD72 CD79A CD79B CD9 CDKN1A CEACAM1 CEACAM5 CEACAM6 CEACAM7 COCH CORO2B CRY2 CXCL10 CXCR5 CYBB DAPP1 DDX55 DFFA DNASE1L3 DTX3L DUSP3 EIF4E3 ENDOD1 ERLIN1 ERP44
ESAM EZH1 FADS1 FAM167A FAM20A FGL2 GARIN5A GEMIN6 GPATCH4 GPD2 GRIN3A HOMER2 ICAM1 ID3 IFI35 IFITM1 IFITM3 IFT172 IGF2BP3 IL15 IL24 ILDR1 IRF1 ITGB5 JAK2
KLHDC7B LIMK1 LPAR1 LRRC14 LTBP2 LYPD5 LYSMD2 MAX MCTP1 MICAL3 MMP1 MR1 MS4A1 MTHFD2 N4BP3 NAPSA NPC2 NUCB1 OXTR PABPC4 PARM1 PARP14 PARVB PAX5 PCDH9
PDCD1LG2 PLA2G2D PLEK PLEKHG1 POLB PPARGC1B PPM1J PRDM4 PROC PSG1 PSG3 PSG4 PSG6 PSG7 PSG8 PSG9 RAB27B RHBDF2 RIPK2 RTP4 SCD SENP3 SFTPD SH3RF1 SLC20A1
SLC6A4 SNX22 SOCS1 SPARC STOM SUCNR1 TAMALIN TBX6 TIFA TNFAIP6 TNFSF10 TNFSF4 TRAFD1 TTC9 TTLL7 TUBA1C TUBB1 UBE2L6 UBTF VAMP5 VCL VSIG10 WDFY1 WSB2 ZSCAN2

Gene set: PMC7902901-Table 12.xlsx-SPIB-Unnamed 7 SPIB
Study: PMC7902901
